# protein complex involved in cell adhesion

Organism: Homo sapiens
Source: Gene Ontology annotations
Aspect: cellular component
Evidence codes: IBA biological aspect of ancestor; IDA direct assay; NAS non-traceable author statement

Any protein complex that is capable of carrying out some part of the process of cell adhesion to the cell matrix or to another cell.

Genes annotated directly (8):
- BCAR1 (BCAR1 scaffold protein, Cas family member): part of, NAS PMID:12432078
- CD28 (CD28 molecule): part of, IDA PMID:7544393
- CD80 (CD80 molecule): part of, IDA PMID:7544393
- CRK (CRK proto-oncogene, adaptor protein): part of, NAS PMID:12432078
- CTLA4 (cytotoxic T-lymphocyte associated protein 4): part of, IDA PMID:7544393
- JAM2 (junctional adhesion molecule 2): part of, IDA PMID:11590146; IBA
- JAM3 (junctional adhesion molecule 3): part of, IDA PMID:11590146; IBA
- SH2D3C (SH2 domain containing 3C): part of, NAS PMID:12432078

Further genes annotated to more specific terms (53):
- COL17A1 (collagen type XVII alpha 1 chain)
- EMILIN1 (elastin microfibril interfacer 1)
- EMILIN2 (elastin microfibril interfacer 2)
- EMILIN3 (elastin microfibril interfacer 3)
- GLIPR1L1 (GLIPR1 like 1)
- ITGA1 (integrin subunit alpha 1)
- ITGA10 (integrin subunit alpha 10)
- ITGA11 (integrin subunit alpha 11)
- ITGA2 (integrin subunit alpha 2)
- ITGA2B (integrin subunit alpha 2b)
- ITGA3 (integrin subunit alpha 3)
- ITGA4 (integrin subunit alpha 4)
- ITGA5 (integrin subunit alpha 5)
- ITGA6 (integrin subunit alpha 6)
- ITGA7 (integrin subunit alpha 7)
- ITGA8 (integrin subunit alpha 8)
- ITGA9 (integrin subunit alpha 9)
- ITGAD (integrin subunit alpha D)
- ITGAE (integrin subunit alpha E)
- ITGAL (integrin subunit alpha L)
- ITGAM (integrin subunit alpha M)
- ITGAV (integrin subunit alpha V)
- ITGAX (integrin subunit alpha X)
- ITGB1 (integrin subunit beta 1)
- ITGB2 (integrin subunit beta 2)
- ITGB3 (integrin subunit beta 3)
- ITGB4 (integrin subunit beta 4)
- ITGB5 (integrin subunit beta 5)
- ITGB6 (integrin subunit beta 6)
- ITGB7 (integrin subunit beta 7)
- ITGB8 (integrin subunit beta 8)
- ITGBL1 (integrin subunit beta like 1)
- IZUMO1 (izumo sperm-oocyte fusion 1)
- LAMA1 (laminin subunit alpha 1)
- LAMA2 (laminin subunit alpha 2)
- LAMB1 (laminin subunit beta 1)
- LAMB2 (laminin subunit beta 2)
- LAMC1 (laminin subunit gamma 1)
- LGALS1 (galectin 1)
- LGALS2 (galectin 2)
- LYN (LYN proto-oncogene, Src family tyrosine kinase)
- MMRN1 (multimerin 1)
- MMRN2 (multimerin 2)
- NID1 (nidogen 1)
- NLGN1 (neuroligin 1)
- NRXN1 (neurexin 1)
- PLAU (plasminogen activator, urokinase)
- PLAUR (plasminogen activator, urokinase receptor)
- TNC (tenascin C)
- TNN (tenascin N)
- TNR (tenascin R)
- TNXB (tenascin XB)
- VTN (vitronectin)

Identifier: GO:0098636
Parent terms: is a protein-containing complex
Child terms with annotated genes: integrin complex (29); protein complex involved in cell-cell adhesion (6); protein complex involved in cell-matrix adhesion (19)
